Organism: Canis lupus familiaris
Source: Gene Ontology annotations
Aspect: biological process
Evidence codes: IEA electronic annotation

Genes annotated directly (2):
- GH1: involved in, IEA
- ZPR1 (ZPR1 zinc finger): involved in, IEA

Further genes annotated to more specific terms (82):
ACACB, ACTN3, ADAM10, AGR2, ARMC12, BDNF, BMP10, BMPR1A, BMPR2, CD36, CDKL5, CDKN2AIP, CEP43, CPNE9, CXCL16, DBNL, DDX49, DSCAM, EDN1, EGFR, EIF4G1, ERBB2, ERBB4, EXOSC2, EXOSC4,
EXOSC9, EZR, GHR, GHRHR, HDGFL2, INO80, ISLR, ISLR2, ITSN2, KLHL22, LEP, LGI1, MAP3K13, MAPK1, MMP14, MTPN, NCBP1, NEDD4L, NOTCH1, PLAA, PLS1, POU4F2, PRKN, PROX1, PSMD10,
RASAL1, RIMS1, RPTOR, SEMA7A, SFRP1, SFRP2, SH3PXD2B, SLC25A33, SMAD7, SMO, SMURF1, SOX15, SPHK1, SUPV3L1, SYT2, SYT3, SYT4, TAF9B, TBX2, TBX20, TGFB2, TRIM32, TRPV2, TWF2, UNC13A,
VIL1, VIM, YAP1, ZFPM2, ZFYVE27, ZNF639, ZP3

GO term: positive regulation of growth
Any process that activates or increases the rate or extent of growth, the increase in size or mass of all or part of an organism.
Identifier: GO:0045927
Synonyms: up regulation of growth; up-regulation of growth; upregulation of growth
Parent terms: is a regulation of growth; is a positive regulation of biological process
Regulates: positively regulates growth
Child terms with annotated genes: positive regulation of cell growth (59); positive regulation of developmental growth (52)
